Set: Liver disease
Species: Homo sapiens
Database: Enrichr library Jensen DISEASES
Set type: genes associated with a disease
Resource: http://diseases.jensenlab.org/

Genes (26):
- ALDH8A1 (aldehyde dehydrogenase 8 family member A1)
- CACNA2D1 (calcium voltage-gated channel auxiliary subunit alpha2delta 1)
- CDCA3 (cell division cycle associated 3)
- CDH2 (cadherin 2)
- CELF5 (CUGBP Elav-like family member 5)
- COL13A1 (collagen type XIII alpha 1 chain)
- CRACR2A (calcium release activated channel regulator 2A)
- DDX60L (DExD/H-box 60 like)
- EEA1 (early endosome antigen 1)
- EHBP1L1 (EH domain binding protein 1 like 1)
- FARP1 (FERM, ARH/RhoGEF and pleckstrin domain protein 1)
- FDFT1 (farnesyl-diphosphate farnesyltransferase 1)
- HERPUD2 (HERPUD family member 2)
- HNRNPA3 (heterogeneous nuclear ribonucleoprotein A3)
- HS3ST1 (heparan sulfate-glucosamine 3-sulfotransferase 1)
- MACROD2 (mono-ADP ribosylhydrolase 2)
- PNPLA3 (patatin like domain 3, 1-acylglycerol-3-phosphate O-acyltransferase)
- PZP (PZP alpha-2-macroglobulin like)
- RWDD3 (RWD domain containing 3)
- SAMM50 (SAMM50 sorting and assembly machinery component)
- SEL1L3 (SEL1L family member 3)
- SLC46A3 (solute carrier family 46 member 3)
- SLC9A9 (solute carrier family 9 member A9)
- SVIL (supervillin)
- TEX36 (testis expressed 36)
- YIPF1 (Yip1 domain family member 1)
